# transcription from rna polymerase iii promoter

Organism: Homo sapiens
Source: Harmonizome dataset GO Biological Process Annotations 2015
Set type: biological process

The synthesis of RNA from a DNA template by RNA polymerase III, originating at an RNAP III promoter. (Gene Ontology, GO_0006383)

Genes (42):
GTF3C3, ICE2, POLR2E, CRCP, POLR2F, POLR3H, POLR2K, ELL, ZC3H8, POLR3D, POLR3B, GTF3C6, POLR1D, POLR3A, GTF3C1, POLR3G, SNAPC3, POLR1C, POU2F1, RO60, BRF1, POLR3C, ICE1, POLR2H, SNAPC5,
POLR3K, GTF3C5, POLR2L, SNAPC4, GTF3A, ZNF345, IVNS1ABP, SNAPC2, GTF3C2, POLR3GL, SNAPC1, GTF3C4, BDP1, ZNF143, TBP, BRF2, POLR3F

Link: http://amigo.geneontology.org/amigo/term/GO:0006383
